Organism: Aspergillus nidulans FGSC A4
Source: Gene Ontology annotations
Aspect: cellular component
Evidence codes: IBA biological aspect of ancestor; IEA electronic annotation

Genes annotated directly (3):
- ANIA_01293 (vacuolar protein sorting family 37 protein): part of, IBA; IEA
- ANIA_02521 (ubiquitin-binding ESCRT-I subunit protein STP22): part of, IBA
- ANIA_10129 (ESCRT-I subunit protein VPS28): part of, IBA; IEA

GO term: ESCRT I complex
An endosomal sorting complex required for transport. It consists of the class E vacuolar protein sorting (Vps) proteins and interacts with ubiquitinated cargoes.
Identifier: GO:0000813
Parent terms: is a ESCRT complex; is a membrane protein complex; part of endosome membrane
